Cell type: Quiescent small intestinal stem cell, Small intestine
Species: Mus musculus
Database: CellMarker 2.0
Cell Ontology: CL:0000034
Papers: Doublecortin and CaM kinase-like-1 and leucine-rich-repeat-containing G-protein-coupled receptor mark quiescent and cycling intestinal stem cells, respectively. Stem cells (Dayton, Ohio) 2009 (PMID 19676123)
Tissue: Small intestine
Condition: normal

Marker genes (1):
- Dclk1 (doublecortin-like kinase 1): experiment (PMID 19676123)
